lipid chaperone activity
Bos taurus, Gene Ontology annotations

Binding to a lipid and delivering it to an acceptor protein, including enzymes, nuclear receptors, and other lipid-binding proteins. The lipid may be presented while bound to the chaperone for enzymatic modification or signaling, or fully transferred to the acceptor protein.

Identifier: GO:7770043
Parent terms: is a lipid carrier activity
Aspect: molecular function
Evidence codes: IEA electronic annotation

Genes annotated directly (1):
- GM2A (ganglioside GM2 activator): enables, IEA
